Set: NCI-H1915
Species: Homo sapiens
Database: Enrichr library DepMap CRISPR GeneDependency CellLines 2023
Set type: genes whose CRISPR knockout reduces the fitness of a cancer cell line
Resource: https://depmap.org/

Genes (237):
GSTM5, LCE1F, GON4L, ITGB5, RHOC, SLC33A1, SYNCRIP, SLC4A5, MYBPHL, IPPK, KCNA3, BRCA1, EPOP, PNKP, KCNC4, CA5A, NUP58, AKR1B15, INTS4, STK40, RBM4B, PPP1R1A, SOWAHC, TYRO3, SUMO2,
BMPR1A, SNRPD3, ATAD5, CWC25, CACNB3, COXFA4, KCNJ9, LLPH, SMG1, DDN, RPS10, RAB6A, AJM1, CD2BP2, CTAGE9, ARHGEF5, CPAMD8, CDH23, ANKRD31, GAL3ST1, KDM8, PRKACG, TIPARP, GRAP, ZBTB39,
YPEL3, HSP90AB1, NCOA4, AVPR1A, UBE2V1, OLFML3, CSH2, PTMS, ZNF285, LIG1, BMF, TRIR, EPS8L3, CNOT2, PALB2, SLC44A3, SMS, CITED4, ARID2, ST3GAL1, RNF40, MRPL58, COX6A2, JUN, CFAP276,
GNAQ, REV3L, FCGR1A, UBL4B, SPATA31A7, ARPP19, CXADR, ASS1, OR4N2, RPL6, C1orf52, PSRC1, LRRC37A3, DNAJC19, ARHGEF7, FAM50A, MXRA7, RAB18, CNOT9, OR13C4, SSBP3, HAPSTR1, CASC3, RBM10, DENND2D,
COASY, RBM15, NFKBIE, LMNA, KRT8, VCPIP1, SPTSSA, KRTAP5-1, EEF1A1, HNRNPA2B1, PTK2, RRN3, GOSR1, CCDC12, EIF5AL1, KCND3, SLC3A2, CHTF8, RPL15, WWTR1, POLR1G, TEN1, THOC6, OR4C46, MT2A,
GGT1, COIL, DEFB115, ANTXRL, MARK2, CEP97, PRSS36, NSRP1, TNNT2, PHF12, ZNF658, LENG1, MT1G, RCOR2, ARPC2, E2F3, WDR70, CRYGD, BET1, RBP3, SHLD1, WDR48, MZT2A, OR7G1, SPRR1B,
DDA1, UNC5B, CDS2, RPL36A, NFYA, LCE2C, RGP1, CSDE1, GOLGA8N, RAF1, YWHAZ, CEP131, RPS2, AP3M1, SLC25A5, ALX3, HNRNPA1L2, RPL35A, WDR73, RNF168, CERS2, SNRNP48, LCE3A, PSMD10, NXT1,
RPL13A, SHOC2, RBM18, YEATS2, NUTM2A, VPS4A, DNAJA1, FNDC7, CYB561D1, RANBP3, MAP1LC3B, NKX2-1, USE1, COG2, EIF4H, ADSS2, PRRC2A, MPPE1, RPSA, CTRB2, TLN1, FOSL1, RPL21, FBLIM1, TRIM72,
RTTN, STARD7, VTI1B, SLX9, KRTAP21-1, EDC4, HAPLN2, ARMC5, WDR36, CHCHD5, TBC1D20, KCNA10, LSM14A, NACA2, GMNN, MAPK1, NFE2L3, PTAR1, IDH3A, KRTAP10-9, ITGAV, HRAS, RFC1, GPR137, MEN1,
UBIAD1, RANBP1, RPL7L1, ZFP36L2, RPL23A, ZC3H13, SLC7A1, GPR88, UBA6, BRMS1, SAP130, TEPSIN
